Cell type: vascular smooth muscle cell, placenta full term
Species: Homo sapiens
Database: Human Reference Atlas ASCT+B tables
Located in: umbilical vein; umbilical arteries; chorionic plate vessel; stem villous vessel; placental blood vessel
Organ: placenta full term
References: doi:10.1016/0014-4800(90)90037-e; doi:10.1007/s00441-003-0745-x; doi:10.1038/ng.2007.6

Gene markers (2):
ACTA2 DES
